Organism: Bos taurus
Source: Gene Ontology annotations
Aspect: biological process
Evidence codes: ISS sequence or structural similarity

Genes annotated directly (1):
- LMBRD1 (LMBR1 domain containing 1): involved in, ISS

GO term: insulin receptor internalization
A receptor-mediated endocytosis process that results in the movement of an insulin receptor from the plasma membrane to the inside of the cell.
Identifier: GO:0038016
Parent terms: is a receptor internalization
